microRNA set: tetrahydrofolyl-poly(glutamate) polymer binding (GO:1904493)
Species: Homo sapiens
Database: miEAA, GO Annotations indirect mature

microRNAs (1):
hsa-miR-26b-5p
